polyamine transmembrane transporter activity
Arabidopsis thaliana, Gene Ontology annotations

Enables the transfer of polyamines, organic compounds containing two or more amino groups, from one side of a membrane to the other.

Identifier: GO:0015203
Parent terms: is a transmembrane transporter activity
Aspect: molecular function
Evidence codes: IBA biological aspect of ancestor; IDA direct assay; IEA electronic annotation; IGI genetic interaction

Genes annotated directly (5):
- PUT5 (Amino acid permease family protein): enables, IDA PMID:22711282; IGI with SGD:S000000336 PMID:22711282; IBA; IEA
- PUT2 (Amino acid permease family protein): enables, IDA PMID:22711282; IGI with SGD:S000000336 PMID:22711282; IBA; IEA
- RMV1 (Amino acid permease family protein): enables, IDA PMID:22711282; IGI with SGD:S000000336 PMID:22711282; IDA PMID:27541077; IBA; 1 more
- PUT4 (Amino acid permease family protein): enables, IDA PMID:22711282; IGI with SGD:S000000336 PMID:22711282; IBA; IEA
- PUT1 (Amino acid permease family protein): enables, IDA PMID:22711282; IGI with SGD:S000000336 PMID:22711282; IBA; IEA
